ZNF143 (zinc finger protein 143) (part 9 of 9)
Homo sapiens, GTRD 20.06

Method: at least one ChIP-seq meta-cluster of the factor in the promoter, -1000 to +100 bp from the transcription start site

Bound genes, continued:
ENSG00000230212, ENSG00000257830, ECH1, ZNF331, ENSG00000236790, CD151, LOC105370460, ENSG00000275386, ENSG00000245526, AC018653.1, LOC100129434, SRP14-DT, GFOD1, NFKBIZ, BAZ2B-AS1, ENSG00000267737, ENSG00000224238, AL354892.1, CASC17, MTERF4, AL512791.1, ENSG00000213087, ENSG00000259054, BTG3-AS1, POLR3E,
DIXDC1, CHILL1, HMGA2, ENSG00000231344, RESP18, GALT, RAB6A, CALCR, ENSG00000249746, MATN4, POLR1C, CHCHD4P5, ANKHD1-EIF4EBP3, AC117383.1, VN1R2, SRPRB, MAX, AL121839.2, NF1, LOC124900352, MYCN, BMS1P4-AGAP5, AC100791.2, SF3B3, ENSG00000258285,
ENSG00000274328, ENSG00000261067, ENSG00000235021, HMGB2, SPTAN1, GTF2H4, RAB11FIP5, RPS16P1, PARVB, UGDH, MAST4, RASSF10, ENSG00000279613, TPT1, LINC02118, RAB27B, LSM11, PERP, ENSG00000259132, RHOXF1P1, ENSG00000250522, PPARA, PALLD, AL050343.3, PF4,
GPATCH2L, TMEM106A, PRAM1, LINC00379, ENSG00000257137, FAM219A, COMTD1, TTC6, PPP1R12B, ENSG00000237217, LRRK1, LOC101928965, NSD3, C12orf76, ENSG00000283233, ENSG00000229046, SORD, KREMEN1, PYGO2, BARX2, ENC1, AMOT, MAFK, ENSG00000236677, SNAI3,
IGFBP2, LAMC3, CPT1A, AP3S1, CYBA, DCP2, PIK3C2A, UBA52, RPSA, RAC3, UTY, BSCL2, KREMEN2, MAZ, RNU5A-8P, AFTPH, SDCBP2-AS1, GCKR, ENSG00000279985, GOT2P7, DDN, TMEM52, ENSG00000267264, NCAPD3, AC011465.1,
CASKIN2, ENSG00000235563, PRSS30P, SLEAR, RBM22, ULK4, CCL14, CFAP58-DT, ZBTB48, SCAF8, SLURP1, RIDA, PIK3IP1, ZNF630, STX18-AS1, TMEM72, YTHDC1, IPO13, ENSG00000248668, LINC02424, ACTR6, OGFOD3, RPL37A-DT, AC104071.1, AC012557.1,
CDC50B, E4F1, ABLIM3, ENSG00000259580, BRCA2, AL445471.2, IVL, AL035691.1, ZNF610, KLHL6, TMEM123-DT, ACD, GREP1, ENSG00000259130, ENSG00000204709, RAB24, IL5RA, ENSG00000250600, LIPT2-AS1, RNA5SP112, COX10-DT, ENSG00000267827, ZSWIM4, RHEB, VHL,
ENSG00000230866, ENSG00000255432, ZNF605, TXLNA, SNX31, ENSG00000226007, EFCAB8, DNAJC4, SREK1IP1, CITED1, ENSG00000232457, ENSG00000251235, ENSG00000229388, FAM170A, LRRC4C, GDF5, ENSG00000245261, DRG1, HMGXB4, PTPRT, SMCR8, ENSG00000224680, LINC03040, SAP30, MRPL2,
SNAP91, RNU6-1145P, ACSL1, RPL36AP34, IGFLR1, STEAP3-AS1, FMNL2, CORO7, GDAP1, ENSG00000279021, EVA1A-AS, ATP6V0B, ENSG00000248949, PTGDS, CNTNAP5-DT, AC006449.6, NKD1, CCDC88C-DT, LNX1-AS2, CRBN, ENSG00000197943, ENSG00000232553, THAP12P8, LAX1, AC009309.1,
RUFY3, FADS2, EPS15-AS1, MAP2K5-DT, METTL3, ENSG00000228589, PDIA2, VAV2, ENSG00000213137, ADGRB3, AC130371.1, LCLAT1, CD7, SOX9, AL136309.4, LINC00667, ARF4, BAG3, SELENOP, ENSG00000259709, TPRKBP2, ENSG00000260148, SBNO1, RNU6-285P, ENSG00000236869,
KRT19, ZNF750, MAP3K2, AL138831.1, C11orf71, FAM111B, PERM1, ENSG00000280222, NDUFV2, ENSG00000279835, ASCC1, ENSG00000279576, DNAJC19P2, RPL34, TGILR, CXorf38, OSBPL11, PKP3, ALG14, AC244250.1, ARHGEF26, BSN-DT, ECM1, NAA40, ERC2,
ZYX, AC026124.2, NUCLEOLIN, EXOC3L4, STN1, ENSG00000249421, ZNF746, MAPK10, PHKG1, FMO4, SAMD8, ANKRD63, SLC44A4, AL672277.1, AC008957.3, RNU6-371P, MTCO2P24, PAFAH1B1, CDK12, LINC00857, LRIF1, KNCN, PRDM9, SPAG5, EGFLAM,
MIA2, IFT74, ELOVL6, RPL35, ENSG00000245750, SEZ6L2, HAGH, ENSG00000253320, LAMTOR4, DLGAP4-AS1, LRIG3-DT, GSTM3, PLCXD2, ENSG00000270409, CRACR2B, GSK3B, AL050338.1, THAP11, MOSPD1, ISG20L2, ENY2, KIAA1191, ENSG00000215720, PIGT, TOMM20L,
AC131235.3, VPS50, LOC124900473, PIP5K1A, B3GNT8, ARMC6, MYEF2, F7, CRCP, SNHG16, LINC00304, ENSG00000237514, ENSG00000278678, LPCAT2BP, BICC1, RAB10, RN7SKP27, BPIFB6, PLEKHA8, ENSG00000267359, CD37, ENSG00000283590, ARHGAP21, VAC14, TAS2R3,
ZNF12, SH3GL2, Z83851.1, NAT2, ENSG00000277357, KIAA1614, SAMTOR, ENSG00000261886, ENSG00000275997, ZNF736, IFFO1, JMJD1C-AS1, EPG5, H3C6, C12orf42, ENSG00000277971, JPH3, AC079174.1, RBL2, VCAN, PLCG1, ASPM, ZFAND2AP2, CHD4, C2CD3,
ZMYND10, RBBP6, DORIP1, PCBD2, IL6ST, AC126175.2, SLC22A23, TUBB2A, ITIH3, SARNP, DGCR2, TMEM179, DOCK3, ENSG00000275630, GIMAP1, TRGV9, AL359182.1, RPL7, TCF3, AC103764.1, MPHOSPH6, MMP20, BIN2, AGA-DT, COG6,
ENSG00000159216, DNAJC19, ASF1B, SNORA16A, ENSG00000227925, DNAI4, USP35, ATP8B1, C9orf78, HDAC11-AS1, CYP20A1, MIR181C, RNU6-840P, AL138885.2, CPA3, PDIA4, ZNF593, DSTNP2, TMEM255B, TRIM68, METTL16, MOCS2, AC092140.2, SLC38A2-AS1, MEIG1,
ZC3H10, RIC3, GRIN3B, ABCC3, NMRAL1, ANKIB1, LIN7B, TELO2, UBAP1L, LINC00567, TMEM231, CALD1, ANKRD17-DT, ENSG00000237174, RNVU1-2, GSTO2, RMDN1, LYNX1, LINC01116, HMX3, SEPTIN4-AS1, AL513523.3, RN7SKP179, PIGF, LOC105370947,
FAAH, TAC4, ENSG00000249345, KLHDC10, CDCA5, LRFN3, GNMT, ENSG00000254854, ASTN1, ZNF718, USH1C, RDH10-AS1, ENSG00000257531, DCDC2, KCNK12, TMEM14C, AL445430.2, CYP4F33P, AL513211.1, ENSG00000272921, RNA5SP404, TRIM26, ENSG00000252211, PITPNM3, POLR1B,
LINC02120, PSG7, HELQ, ENSG00000273015, OSBP2, AL691403.2, SLC45A3, AC093512.1, ENSG00000268975, NLRX1, TRMT5, CSF1, RMND5B, RAB33B-AS1, TBC1D2, AC104187.1, ENSG00000116957, RN7SL736P, PMEL, AL442128.2, ZMIZ2, PIK3CA, ENSG00000280426, DHH-AS1, RBM14-RBM4,
ENSG00000236327, CXXC1, SLC30A6, PPP1R3B-AS1, LEPROT, ZNF589, TUBGCP4, RBM23, WDR91, LINC02521, ZBTB7A, ENSG00000225442, RRAGC-DT, RN7SKP85, CARMIL1, ENSG00000253712, RNU7-52P, SLC46A3, GNAZ, C5orf24, TRMT61B, AC099313.1, ENSG00000267764, CLASRP, ENSG00000213344,
CFD, AL121845.4, BRD7, GFOD2, UBE2L5, ADAMTS18, LINC01637, UROS, ENSG00000260057, SLC39A3, PDGFB, HIPK1-AS1, TARS3, LINC00618, ENSG00000260233, MIR6818, LIMD2, AL355803.1, PLK2, ENSG00000243939, GAREM2, COG8, AP003385.3, TDO2, INTS3,
ATP5MC1, SUCLG2, ASAH1, NSA2, AC096642.1, ENSG00000256640, ENSG00000259257, ENSG00000260123, VEZF1, ENSG00000234773, SWI5, MIP, SCAF1, AC011257.1, AC080013.5, INHBA-AS1, DNAJB2, SNRPGP16, ENSG00000228323, LIMD1, PIK3R4, IGHVIII-82, ENSG00000233730, ADTRP, ENSG00000203414,
COL27A1, DUS3L, ENSG00000259953, ZNF791, CHKB-CPT1B, ENSG00000280776, C16orf46, ZNF446, ENSG00000237980, HSD17B14, KLHL27, MRPS7, PDK4, DAAM2, LOC105371734, TLE6, ABCA11P, VPS4B, HP1BP3, FRMD6-AS1, ENSG00000243686, AC017083.1, KDM3A, TMEM59, LOC124902964,
KIF5A, RAMP3, ENSG00000256950, UBE2E2-DT, UBE2W, DNAAF2, ENSG00000253234, LINC01844, CMC1, ENSG00000232916, CCT6A, ENSG00000264714, PPP3CA-DT, FKBP2, LINC02454, FHIP1A-DT, CIB2, LOC101927687, MIR211, PCDHGA6, LINC02318, ENSG00000231445, ENSG00000267110, SLC30A6-DT, ENSG00000234457,
ENSG00000272639, DNM3, DDX11-AS1, WDR53, FLII, BMAL1, CHD9NB, MINDY2, ENSG00000279483, YWHAQ, LHPP, AP2B1, LOC105372107, IL17RD, AC003991.1, BOD1L1, DTX4, ALDH1L2, RF02164, RPS8P9, NPTX2, AC092155.1, SERPINH1, ABCG4, ZMPSTE24,
RNVU1-21, UVRAG, ENSG00000236932, ENSG00000240122, AC105275.2, ENSG00000266978, ENSG00000267191, CHIC2, OR10S1, RPS24P4, PLEKHJ1, MYOG, USP39, ZNF805, AC007663.3, TRIM54, SYT5, STRADA, CKAP4, ENSG00000233723, EPHA10, GOT1-DT, RPS3AP36, LINC00587, CCN5,
LINC02652, ZNF862, HECA, LGALSL, AC107976.1, SP3, AL133419.1, RAP2B, ENSG00000270200, AC005394.1, ZNF550, MIR3131, AL157392.3, WDR82, SNORD13P3, U2SURP, NDUFA10, IARS1, LOC102723878, C14orf132, RSRC2, PIWIL4, TRPT1, HSPD1, ZFYVE27,
SPCS3-AS1, RNU6-563P, POGK, ZGRF1, ZNF563, HLA-B, AL596325.2, RIMOC1, PFN2, STX18P1, AC073389.1, LOC124900524, STK11, TCP11L2, STOML2, ENSG00000198788, RADIL, ARHGEF38, EI24P6, ZNF365, KLHL2, SPEF1, THSD4, UNC79, SKIC8,
EMC6, AMN1, ENSG00000267475, SNRNP40, ADCY9, AP001496.2, RIC1, KATNAL1, RAB1A, FAM86EP, ARHGEF19, PNMA1, PRLHR, FBXL15, ENSG00000267751, AC016590.1, PLEKHA8P1, HACL2, ENSG00000227028, RARA, OBI1, MSL2, AFMID, DHX57, PPP2R2B,
C5orf34, GPR20, RCAN1, MAP3K7CL, AP005131.2, SETD3, NR2F6, GCAWKR, GJC3, ENSG00000251301, ENSG00000237530, BLTP3A, SLC35A4, NAPSA, STARD4, NEU4, MAP2K6, AC008115.3, KDELR1, CD34, PCDHB9, XYLT2, ENSG00000196951, AC008655.2, DLX3,
ZNF441, CAPS2, TCTN2, CYP2R1, PLA2G4E, TUSC3, YWHAZ, HGFAC, LOC105373346, AC063926.1, TCEAL3, AC138466.1, AC114730.1, PSCA, RN7SL841P, GJB3, PILRA, LRP11, RAI1, C19orf73, DMD, APOLD1, PCGF6, DPH6-DT, RN7SL241P,
SLC26A1, AP000317.1, RNU6-29P, RPL7AP9, RAB39A, ENSG00000264589, ENSG00000279527, ZNF674, ACBD4, ZNF79, ASAP3, ARHGAP18, ENSG00000273571, HSBP1, ZNF225, GNG5B, FAHD1, ENSG00000198106, IFNG-AS1, CTR9, STXBP2, RNF145, TPP1, MIR3116-1, ENSG00000247311,
DOC2A, C16orf95, PLPP1, AC091564.5, ENSG00000237273, CFAP74, PFN4, PPP4R3A, RNPEPL1, ALDH6A1, ZNF264, SAMD4B, PPP3R1, OLFM1, DERL2, CALCP, RNF185, ZC3H3, LOC101927089, AC078776.1, ENSG00000233008, POLRMT, TRIM69, BORA, DPP3,
ENSG00000254893, TCHP, ENSG00000234571, KCP, NPB, TIALD, AP001120.1, ITM2C, AL161669.3, LINC03146, HNF1A-AS1, DYNC2H1, HNRNPM, TMEM114, MIR769, ENSG00000278992, AC093459.1, ENSG00000224479, AL359532.1, ALDH1A3-AS1, MFSD1, TMEM9, RNA5SP352, RPRD1B, ACP3,
MAOB, FBF1, AC009803.3, CRX, MYBL2, AC007923.4, SQLE-DT, CDC42SE1, ENSG00000254762, CDC50A, ENSG00000226523, RAD51D, LOC105374409, FLG, ENSG00000258440, PDIA6, TRIM16, SLITRK5, AC009229.1, KLF2, DCTN3, CCDC28A, DOCK1, ENSG00000228848, RN7SL66P,
LOC124901990, PRRT4, TMEM143, PLS3, IL4, ENSG00000259717, ENSG00000276210, SYT9-AS1, LRRC8C, NQO1-DT, HPRT1, LYLDT1, NUAK1, SPNS1, NFE2L1-DT, ADAMTS8, TIMM44, MIR4254, GARIN2, NANOS2, MYLK, ZNF721, AC099508.1, ETFBKMT, ARID5A,
BCOR, PLEK2, EEIG2, PUS7, SPANXB1, LSM8, H2AC10P, CFAP90, ZNF529-AS1, RN7SL446P, FKBP8, ENSG00000250256, SERINC1, TMBIM6, SLC9A7, PRKAB1, RPL36P6, CAMK2N2, ENSG00000256972, TBILA, TOB1, SPTB, PEX2, HOXD11, CYB561,
ENSG00000224616, SEPTIN7-DT, HS2ST1, ERG, SYMPK, CARD8-AS1, SNRPE, FKBP1B, PRKDC, MAPKBP1, SEPTIN9, ATOH8, SYNJ2BP-COX16, TRBV14, AF129075.2, TMEM200A, RIPK1, ENSG00000273179, CHST15, MCM8, GRAMD1C, MAPK9-DT, MLX, AC005746.1, DCPH1,
FAM227A, AC022726.2, TEX48, ENSG00000240524, HSPA5-DT, TEAD1, XRCC1, MAML3, ARMC3, TPRG1, DHX8, ZNF608, TRMT2B, RNU6-430P, DRC8, GPX4, DTX3, ENTPD4, TRIM62, RN7SKP290, APLF, ENSG00000236240, BLNK, BCRP7, CDHR1,
ENSG00000279129, RN7SKP204, RNF38, SUZ12, AC027808.2, PCDHGC3, BLTP2, ENSG00000251131, SRRM4, HECTD2, MIR4500HG, SLU7, METRN, ENSG00000272894, ASXL1, UBXN6, ENSG00000270919, CDH6, PCOLCE-AS1, CLCNKA, ENSG00000267059, PRMT1, ENSG00000226683, KRTAP4-2, COLQ,
RN7SL692P, NT5DC2, SLC27A4, NHLRC1, RPP25L, SPARC, MYO19, KIF3B, H4C16, CCDC25, AC092535.4, IFIT2, MYCBP, ALOX12P2, RN7SL444P, HMOX2, NCAPH2, IGHV1-58, OR9A3P, ZBED8, TRIP13, AC015908.4, ILF3, JARID2, RRAGC,
ZKSCAN4, ENSG00000271437, KRABD3, TRBV6-6, TMEM72-AS1, SSC4D, SPESP1, IPO11, RNU6-1165P, TAGLN2, SPRR2D, AC138028.4, GLI2, SH3GL1, MIR6802, ZNF581, ENSG00000262583, RAB43, PDS5B, ZNF219, PPARGC1A, NCOA7, RN7SL113P, SLC15A4, LINC02764,
ARMH3, LRWD1, HOXA10-AS, CMTM6, SPMIP4, ADAMTS6, ITGA6, CD83, BMPR1B, ENSG00000278897, NR2E3, USP37, MME, AC245140.2, ENSG00000254909, RPS21-DT, MYHAS, ENSG00000225975, WFIKKN2, ENSG00000242727, KLHL25, NTM, LINC01767, KDM6A, ZKSCAN3,
ENSG00000279840, MRO, RN7SL498P, ZBTB6, TP53BP1, ENSG00000144785, COMMD10, PC, SPATA2, RAP2C-AS1, MIR99AHG, AC012306.2, CUL9, CACNA2D1-AS1, AC004825.2, IGHVII-62-1, AC243830.3, LSG1, RASGEF1A, ENSG00000279834, ENSG00000259322, FOLR3P1, AC005920.1, SNX16, ENSG00000250474,
LOC100418965, MPZL3, AL592071.1, CHCHD3, BLOC1S5, AC133552.5, ENSG00000275625, GRM6, AC242426.3, TM4SF19-AS1, LRRC7, ENSG00000277602, ABCC13, CLYBL-AS2, LINC02072, ELOAP1, COQ6, AC022447.2, UBE2R2-AS1, PCDHGA11, ENSG00000267750, GAPVD1, CD80, PPP2CA, RBM17,
CDK4, DRAP1, LOC107985688, AMZ1, SPHAR, HSPB3, GMPPB, MIR1538, DNAAF5, ZCRB1, ENSG00000254692, LINC02389, ARL8B, OCEL1, MLLT10, SNHG7, LOC124900226, LOC100652758, SUMO2P12, ZSCAN25, ENSG00000280379, ENSG00000258645, TMEM213, C12orf75, AL162595.2,
HERPUD2-AS1, C10orf90, CCDC175, RNU5D-1, PACSIN1, DENND1C, FAM161B, GET4, ZNF248, PRKCD, KIF22, PPP1R3C, CDH24, ENSG00000231909, EIF2AK3, FOXN3-AS1, ELAC1, HINT2, RNU6-813P, AL627171.1, MRNIP-DT, TCF4, COPZ2, HOXB-AS1, OR2L13,
ENSG00000280157, SELENOOLP, LYPLA1, ETS2, PARP1, CROCC, ENSG00000256342, TRMT13, NBPF19, LINC01117, ENSG00000230515, AL590714.1, LINGO1, ZFP90, AC005899.5, GBX2, RBFOX3, LINC01097, SLC35E1, FPGT-TNNI3K, ENSG00000264488, AL390760.1, ARL11, LOC105375635, RNU7-19P,
FRMD4A, LOC651644, ENSG00000227836, TRBV10-3, AL109614.1, SLC7A5P1, TENT5B, STARD6, AC007250.1, ARMCX6, RNU6-1, ENSG00000227728, RN7SL122P, CYP1B1-AS1, ENSG00000242073, CZIB-DT, AL133387.1, ENSG00000232633, LINC02731, CCNL1, SRFBP1, ZNF831, ILRUN, IL9, MPST,
MLKL, SNX7, DHRS4L2, CCDC181, CD2BP2, CREG2, PEBP4, AL162394.1, ZNF687, GPRC5A, ANKRD16, ENSG00000225194, PIBF1, ZDHHC5, CAPN10, MAP4K5, ZNF544, ENSG00000275294, ENSG00000280248, CDC73, LINC03051, LOC124908064, ENSG00000279337, DTD2, ENSG00000213579,
CEBPA, KCTD21-AS1, LINC01750, NKIRAS1, ENSG00000278905, SPAG4, ENSG00000257808, DNAJA1, ENSG00000241621, LINC01778, AREL1, THRAP3, SERHL, TTLL13, APOOL, HFE, ENSG00000279306, MTA1, AC068473.2, AC027801.4, RARS1, UBA3, SMPDL3A, ENSG00000234336, CEP15,
KLHL24, SLC25A15, XPNPEP1, ENSG00000213172, HCN1, ZNF75A, MIR4520-2, LINC01564, LRP5, ERAL1, SNORA15, CDH7, ENSG00000259846, MPC1L, UPF2, SCUBE3, NPEPPSP1, FKBP3, NAB1, ZNF561-AS1, MED12, CBR3-AS1, TSC22D2, E2F3, Z82214.1,
ATOSA, CFAP418, SCHIP1, FKBP1A, ZNF592, ENTREP1, HSPA5P1, ENSG00000205622, TMEM131L, ADARB2, AC007952.4, ENSG00000230604, SNAP47, SRP19, ENSG00000253266, DEK, MIR6815, RNU2-19P, CARD8, OR10J2P, PHAF1, SEPTIN7P13, ENSG00000224570, MROH7, LRRC59,
ENSG00000261029, ARMCX1, ENSG00000226212, RBM26, VIPR1, GREB1L, AVIL, PHGDH, AL355490.2, CEP57L1, KATNA1, SYNC, ID1, LINC01431, ATP5MFP7, TNFRSF18, ENSG00000261732, ENSG00000233780, TMEM109, DDX5, SREK1, ZNF134, HMGCL, SYT7, ENSG00000250913,
LOC100421985, ENSG00000250496, XNDC1N, SEMA4C, GUCD1, LRRC17, DNALI1, MSH3, C20orf203, PIP4P1, ENSG00000276718, RBM41, UBE2L6, ITPR3, PNLIPRP1, MANCR, CPNE1, SOBP, RARS2, AIP, FRAS1, AC006116.9, MIRLET7I, AL590068.2, PLK3,
MIR5700, FTLP18, KIF18B, ENSG00000270352, EPHA2, MAN2B1, SERPINA7, SF3B6, DPY19L2P3, ZNF730, TBC1D3P7, DNMBP, ENSG00000219619, SNAPC1, LOC105374428, SUPT7L, CDC6, ELFN1, ESM1, ENSG00000262660, BCL2L1-AS1, TMPO-AS1, PTGES2, CHMP1B, GTF3C5,
ENSG00000267396, EPN3, RN7SKP92, ENSG00000259712, ENSG00000226636, PREP, NUP210, DYRK1A, ENSG00000256913, PEG13, SNRNP200, ARHGAP9, KRT23, NOXA1, FKBP14, CHPF2, ENSG00000256098, ENSG00000253913, TLR3, AC068790.3, ZNF692-DT, RAB11B-AS1, OR4D5, CDC14A, PICK1,
DAP-DT, COX7A2, ZNF114, MTFR1, PTRHD1, XCL2, LOC100507250, GAR1-DT, ENSG00000234062, AP003174.1, PPP1R12A-AS1, FAT4, ENSG00000271380, FGF7, MIR183, MMP3, ENSG00000224584, MIR635, FAM241B, AL008628.1, ENSG00000188850, RNVU1-23, USP42, TSFM, ENSG00000227203,
MRPS12, POLR2I, MIR1253, ENSG00000224467, KCNK3, ENTPD1-AS1, LOC646548, IGHVIII-47-1, TUBA4A, AC068051.1, ENSG00000225558, REXO5, ENSG00000274903, MIR6811, IRAK1BP1, AL162386.2, ISLR, ENSG00000229386, LINC01843, TUBB3, BUD13-DT, AC104521.1, ENSG00000239256, ENSG00000259023, HSD17B10,
DIS3L2, MALSU1, DTWD1, ENSG00000274396, PLPP2, LINC02343, LMTK3, STAP2, PSMC4, FAAP20, HSPA13, CIMAP3, TIGD4, ENSG00000277782, ARPC4-TTLL3, CDR2, PAWRP1, GS1-24F4.2, PDGFRA, TVP23C, AC013727.1, FBXO17, USP27X, LINC01487, ENSG00000279368,
ZNF280D, SLC12A8, AL671710.1, TICAM1, AC015813.4, ZBTB39, CASC9, ENSG00000236850, EDEM3, MRPS36P3, RLIG1, HPSE, LOC105377134, KCNH3, GNB2, ANK2-AS1, EVA1A, UQCRB-AS1, OTOP2, SMIM15, ARHGAP33, ENSG00000225880, AC093072.1, TBC1D31, AL365436.2,
NOSTRIN, SCGB2A1, TRAPPC8, PPP6R1, RNVU1-7, ATP5PD, CHORDC1, ENSG00000279229, LOC107984807, ENSG00000235636, HID1, CD99, CAMK2B, AC023034.1, OR1X5P, OR2W3, RGS19, FDX2, ZMYM5, HOXB1, LINC02971, MIR6775, ENSG00000228430, IQGAP3, PRKCG,
CSPG4, MIR142HG, ENSG00000272710, ENSG00000266865, MVD, TIA1, ENSG00000271621, MORN2, ENSG00000268278, POMZP3, SMLR1, CFDP1, PKD1L2, RNU6-799P, GGACT, LRRC46, AL136361.1, SH3GL3, AC015813.1, RNF32, CREB3L3, LRRC73, ENSG00000276058, CADPS, MIR4430,
PODXL, PRRC2C, KRT14, ENSG00000257221, GSE1, ENSG00000270149, ENSG00000221990, DNAJC5, SCYL2, TEAD4, IPO5, TPI1P2, AC009118.2, RN7SKP115, DYM, LINC00939, LMO1, FAM43A, KHDC1-AS1, TMEM184B, AC139493.2, WEE2, ENSG00000268869, ENSG00000213590, ZNF503-AS2,
ZNF22-AS1, ENSG00000231655, ENSG00000199719, ENSG00000233487, ENSG00000234352, UBTD1, ENSG00000224321, RNU1-8P, AC007922.1, RNA5SP470, FAM234A, LOC105372990, MIR583, MT-TM, LINC02620, GPR155, C12orf57, MIB1, SLC25A35, NCOR2, SYP, TMEM132D, BRPF3, GATA5, TIMM50,
CCNE1, ZNF17, RSRC1, UNC93B1, PLXNA4, ZDHHC3, IFITM10, CACTIN-AS1, COG4, ABCA17P, CDK9, ZNF670, NAA30, AL390195.1, RN7SL771P, AL596442.2, LENG9, PLXDC1, AC004052.1, TNFSF11, AC018558.2, SOX2-OT, CRISPLD2, SLC35E3, CDIPTOSP,
GPRIN1, DCAF15, SS18L2, FANCD2, ENSG00000230137, MEX3A, LINC02950, MAD2L1, AC027796.1, REG4, HEATR1, MIR3154, VAPB, CDK18, LOC100420127, ENSG00000276675, TRAM1L1, ENSG00000169253, TZMP1, CYP3A7, AC026191.1, LRRC43, CASP6, SETX, STAMBP,
ENSG00000232874, POLR1F, ENSG00000224431, CSAD, CTSE, ENSG00000279824, AC108693.2, OVOL1-AS1, AL133297.1, MT-ND4, ENSG00000249590, FGF10, SELENOM, NIT1, DYRK1B, IGDCC4, MTMR9, LINC02722, CFAP43, SCNN1B, IFI30, INSIG1-DT, TRPV5, AC011468.3, KBTBD4,
ENSG00000178734, ENSG00000251298, ENSG00000242736, AC006581.1, RNF32-DT, ENSG00000229289, MAS1, FANCA, FGF23, AC009159.1, SMPD1, ZNRF2, TSPAN14, MYL6B, MDN1, KCTD18, KRTAP10-8, SEMA3E, TAF1D, GTF2I, CTSL, CENPK, RPL27, PRDX4, ENSG00000269139,
DIO2, AL021578.1, FADS3, CTF1, SPACA6, BBS7, CCDC86P2, ATP6V1C1, AL163953.1, PTPN23, LINC00628, ENSG00000272967, DMC1, SNORD101, BMS1P4, KLHL22, FOXK2, ENSG00000253808, ENSG00000231564, PABPC5, TRGV4, AL117328.2, FGF14-AS2, SEPTIN7P6, TLX1,
LINC01775, ENSG00000228616, RPL26P31, ARRDC1, LENG1, ENSG00000234233, MISO1, LOC101930276, AP003469.3, SEMA4F, ENSG00000228903, ARHGDIA, SDHAP1, ENSG00000203397, PRKG1-AS1, ENSG00000262067, LOC124902769, AC073263.2, ESYT3, SOAT1, MIR4681, ADRA2A, LOC101928855, CHMP2A, ORMDL3,
RPL7A, TMEM38A, IQCN, LINC01322, RPL7L1P12, RAB40C, IRX5, ENSG00000214826, EHD4, MRPL53P1, NAT16, PSMD3, ZNF607, SLC35B2, PTTG1, CIMAP1C, MT-TK, MAP4K1, ENSG00000176700, SUPT3H, ME2, IFT74-AS1, G2E3, SFI1, RCL1,
KLHDC8A, ENSG00000257231, RNA5SP198, ATR, ZDHHC15, BCL10, POU5F1P4, COL8A1, SMAD2, ZDHHC6, CNN3, RPS12P17, LINC00682, LHX4, AL050343.2, LYPLAL1-DT, TRAPPC4, ZEB2, EXOC8, AC084018.2, ENSG00000238279, AL451042.1, MIR3202-2, MT-ND5, ENSG00000225650,
MECOM, HDC, MIR3147, RHOG, GMFG, MARCHF10-DT, KCNIP3, ASB16, SRSF8, NRSN2-AS1, SLC9A3-OT1, YIPF6, RETREG1, AC254633.1, ZNF454, ZNF598, ENSG00000280251, RAB3GAP2, MAG, MEIOC, RHBDL1, AC064836.3, VTA1, AL133304.2, TESPA1,
CARD14, HEG1, H6PD, C7, ENSG00000225105, RPS16, ST3GAL5, NHEJ1, GALK2, KIF4A, MAPT, DUOXA1, ATP13A2, MIR106AHG, MIR4637, PNPLA6, CDS1, ENSG00000260443, RANBP6, LIPH, WASF1, CCAR2, MACROH2A2, ZNF33A, AL133467.2,
ANKRD20A18P, CTTNBP2NL, NECTIN1-AS1, ENSG00000228236, RNU1-2, ENSG00000279257, TMIGD3, BCAS4, AC118658.1, ENSG00000237054, NEMP1, SMPD2, RN7SKP57, ENSG00000258959, C1orf210, WDFY4, IFNA11P, LSM14B, RTN4R, ODF2L, ENSG00000253225, BUD23, MTCO2P5, AC234917.1, NFS1,
RPL17P4, SPICE1, MIR8087, SNHG12, TMEM62, SERAC1, GGT7, STEAP2, SLX4, CD164, KLHDC4, GUCY1A1, PAQR8, TRIM3, RUBCNL, NFU1, ROR1, CCDC69, KCNH1, SYNJ1, ENSG00000267048, SOD2, GASK1B, AP003059.2, ENSG00000258273,
MRPS18B, RAB6B, TCP11L1, AATBC, PPP1R9B, CTBP2P4, DLC1, MBOAT2, RAP1A, TTPAL, CLU, DPAGT1, KIF1B, C1RL, ENSG00000270136, PPP2R5B, AC090630.1, AQP11, AL731577.2, AC079414.3, LOC124904115, FAM24B, CNOT4, ZNF322, ENSG00000281126,
THBS4-AS1, ESR2, ENSG00000279446, LINC02408, C4orf36, LOC105369558, GRM4, ENSG00000251537, AL049780.2, VPS28, ENSG00000264057, ATN1, SIRAL2, ENSG00000249771, DARS1, RCVRN, ARCN1, ENSG00000278901, ZNF580, NDUFS3, GTF3A, MAPK8IP3, SAXO5, AHRR, IER3IP1,
FTX, MROH7-TTC4, LSINCT5, ENSG00000272721, CDC20, UBE2D3, CD36, BCL11B, ENSG00000237643, ENSG00000242771, PQBP1, AC005180.1, GHR, BBS2, PPP1R14A, RPL27A, MIR6720, ZPR1, AC027644.3, ENSG00000233455, MIR4695, LRRFIP2, RNU6-227P, CD24, FAAP100,
TMX1, AC131009.2, RNU6-418P, METTL22, IGHV1-2, RN7SKP185, UQCRBP2, SYPL1, RIPOR2, FANK1, LINC02076, ENSG00000218261, FGF12-AS3, RPL23AP21, VPS35L, ENSG00000268157, SP8, ENSG00000259577, ENSG00000279029, SPC24, ENSG00000279590, DNAJC25, ENSG00000230630, BLTP3B-DT, ZNF845,
LRRC71, AC104695.4, MTCO1P23, XRCC6P3, ENSG00000229068, DGCR11, KCNJ2, EIF3I, AL161785.3, BX005266.1, ENSG00000229723, PRNCR1, LINC02304, PGM2L1, SH2D4A, MIR4642, KNL1, TH2LCRR, TLCD5, FDPS, EPB42, IDUA, FOXRED1, ARFGAP2, ENSG00000254427,
ENSG00000203362, SATB2, LIX1, AC128709.3, FGF17, RAD51AP2, CHCHD2P5, CNNM1, SH3PXD2B, APTX, DAOA, SHMT1, RN7SL481P, SLC7A5, SNX3, AL392046.1, DMTF1-AS1, TSKU-AS1, KRT7, SYNE3-AS1, PRKACB, AC018716.1, ANAPC10, SLC67A1-AS, PDE4A,
NELFCD, HCG22, DAPK2, RNU6-797P, SYNM, HTR7P1, SPRY2, LOC105372971, ENSG00000223519, SLC16A9, LINC01699, POU2F3-AS1, ENSG00000278526, NUDC, AC106739.1, RFC3, PALB2, RNU6-777P, KCNB2, AC092143.2, UXS1, CXCL2, ENSG00000283440, GOPC, HLCS-AS1,
MATK, PCNT, ABHD13, ENSG00000228976, DENND5A, RIF1, RAI2, ENSG00000282501, MAGOH-DT, ENSG00000273712, SFT2D2, MIR448, COL4A6, ACO1, ENSG00000249599, RPTOR, KRT4, BTBD9, FSCN1, ENSG00000262481, NCOA2, AC004080.2, ZNF594-DT, SHC1, LINC01745,
DAZAP1, HPS6, EDEM1, ENSG00000235013, COA5, ENSG00000214347, KRTAP3-4P, CNOT1, TRAPPC12, DSP, RN7SL625P, ARHGEF4, ENSG00000257444, SPIRE1, ENSG00000231005, LOC102723971, MARK4, ENSG00000229241, TBC1D8, AC004918.1, RN7SKP256, HIPK1, PDIA5, ENSG00000276089, LINC02018,
GTF2IP4, PUS3, MT1X, NDNF, ZNF182, FBXL7, NLGN1, ENSG00000282907, RPL26P4, DNAJB11, MCRIP1, TRAV8-4, MIR4767, CALM2, ENSG00000260347, PMF1, AL583722.2, LDHC, ENSG00000214999, PRIM1, ENSG00000223799, ENSG00000232788, CCM2L, FAM186A, KARS1P2,
GNA14-AS1, AC234778.2, ORAI1, ENSG00000261303, ENSG00000182912, KLF15, CENPE, ENSG00000272853, ADAM20P3, LOC105371062, ADAMTS10, FANCE, PARM1, IGKV6-21, HMGA2-AS1, AKAP19, ENSG00000233099, CSMD2, ENSG00000261220, MIR8061, FILIP1, MXD4, ZBED4, ENSG00000180015, PLA2G6,
PLOD1, LACTB2-AS1, MIR623, SOX12, LZTR1, C8orf88, CNRIP1, C2orf72, ENSG00000224312, MYO9A, CBR3, ZCCHC2, PHACTR3, LOC729732, MT-ND2, TMEM141, NADK2-AS1, MACF1, DENND6A, AC007938.2, ENSG00000278593, ASB6, TBX19, APTR, IRX4,
TXNDC11, CTSB, SRSF6, LINC01005, LINC01612, MGAT1, AC079610.1, IL23A, AC007834.1, ENSG00000215317, MEGF9, PRDM7, LINC03125, ZNF780A, ZNF436-AS1, SPAG6, PMS2P4, MYO1C, ENSG00000280916, ABCG1, UBE2F, DEMA1, BCL2L1, TTC5, TMEM63C,
RC3H1-DT, CYSTM1, FYCO1, NRF1, CHERP, ENSG00000229530, ENSG00000274173, ARFRP1, ENSG00000267376, SNRNP35, GJB2, ABCD4, ENSG00000234502, CARD11, AC012456.2, AP000426.1, ESF1, SDR16C5, ENSG00000273724, ENSG00000258592, JCAD, ENSG00000235040, RPS3AP20, AXIN1, SNORD94,
ENSG00000260156, ENSG00000264630, CTNNA2, CCDC59, ENSG00000262008, SCGB1D2, RPL36A, ENSG00000260923, P2RY1, SELENOT, RN7SL728P, RPGRIP1L, AC078929.1, GNGT1, RPS6KB2, AP000911.1, LOC124904710, PGAP3, AL139412.1, RAB5C, TGIF2-RAB5IF, ENSG00000235035, SAPCD1, AGBL5-AS1, RPP25,
EIF4E2, TTC14-DT, GAN, UBASH3B, LINC02259, TPRG1L, ENSG00000226856, PDE3A, FAM131A, FAM53B, DENND4B, METTL1, AL139193.1, SNTB2, HYI-AS1, AC010761.6, RNU6-808P, ENSG00000278982, LIAT1, TRAPPC2, KCND3-AS1, ENSG00000250938, RPGR, CIT, ZNF496,
CHURC1-FNTB, RBMX2, ENSG00000224732, SPAG9, AC021678.2, GNGT2, SNRPD3, NCLN, AC090607.5, ECHDC3, RNF215, SRPK2, ENSG00000233695, UQCR10, HOXA11, CHCHD4, WDR62, ENSG00000225741, MIR7-3, CCDC120, HIP1R, MOCS2-DT, ANAPC5, NFE4, BUD31,
LINC01822, LCP1, MYO3A, LOC105379230, UBE2E3, IL15RA, GNA13, ANAPC2, ENSG00000273154, CCBE1, RBM27, ENSG00000186854, MVB12A, NOP10, RNU6-8, NIP7, RDH13, MINAR1, LOC124902108, ADGRF3, STXBP5-AS1, ENSG00000233492, ENSG00000254367, ZSCAN30, PRKD2,
GSTO1, CLK4, ENSG00000188185, SNORA84, PIERCE1, MDC1, RNU6ATAC19P, AL589765.7, AL356488.2, CENPO, ZNF687-AS1, NBPF25P, PFKP, ENSG00000247844, MIR3147HG, DLG4, PDCL, MBOAT7, AC087190.2, STPG2, UTP3, GRM2, GBX1, TNFRSF10A-DT, AC091932.1,
RAB2A, HPSE2, NDP-AS1, AL356859.1, ENSG00000228572, ENSG00000267360, MAPK6-DT, TWF1, PEX12, ENSG00000227775, NEUROG2-AS1, AP005205.1, CBX8, TSNAX-DT, ENSG00000278643, LINC02103, TOR1B, TRAV9-2, ELAVL1, ENSG00000231167, CCL26, CD47, ELOA2, ENSG00000279197, NQO2,
RASL11B, NOTCH2NLA, ENSG00000267778, ENSG00000253823, CSMD1, SLC2A13, ENSG00000279930, IER5L, FEM1B, CDKN2C, HSF4, SLC16A10, TCEA1, SELL, PMVK, POGLUT1, UBE2V1, INKA2-AS1, ENSG00000244559, EEF1E1, LHB, CACNA1C-AS4, ELN-AS1, AP5Z1, RNA5SP69,
CSNK1G1, AC084082.1, GPR132, TPM3P9, ZNF597, OR9Q1, ENSG00000224222, ENSG00000236480, ARMC7, AC135050.5, ENTREP2, ENSG00000279809, ABAT, TUBB8P8, ZNRD2, LINC02783, LINC01668, RNF180, ATM, SPSB3, C7orf25, GDE1, AC005307.1, RPL34P4, RSU1,
PRKCQ-AS1, NAA38, AC125494.1, ENSG00000151611, CWC22, VCL, MGME1, AC105137.2, GRIN2A, AL157932.1, CRHBP, DNAAF11, CTDSP2, RPS5P5, CAPSL, RNA5S17, MAP4, TET1, ADAM28, NFYA, LOC105371240, MIR4754, ENSG00000255239, GRK3, KCNG1,
DNAJB5-DT, HMGB3P29, SLC4A10, NRDC, TRAPPC5, TMEM167B-DT, DHODH, RASIP1, GRIP1, CYP17A1, PAH, ZER1, RPS12P5, THOC7, CCR1, ENSG00000225670, OTUD7A, MIR3199-2, ENSG00000268230, ENSG00000237279, LINC00856, ENSG00000220871, PEX10, CENPN, CRYZL2P,
MIR4479, SLC22A20P, S100PBP, ATP6V1F, ENSG00000266535, ITCH, MIR4312, PCYT1A, RN7SL220P, ATP1B1, AC008735.2, DIPK2A
